Organism: Homo sapiens
Source: Enrichr library HMDB Metabolites
Set type: enzymes and proteins linked to a metabolite
Resource: http://www.hmdb.ca/downloads

Genes (18):
DKC1, PUS10, AICDA, NT5C2, NT5C3A, PUS3, CDA, UCK2, UCKL1, UCK1, UPP2, NT5C, PUSL1, NT5C1A, PUS1, UPP1, NT5C1B, NT5M

Gene list: Uridine (HMDB00296)
